Lymphocyte cells, Pancreas
Homo sapiens, singleCellBase

Subtypes: Lymphocytes
Papers: Single-cell transcriptome analysis of tumor and stromal compartments of pancreatic ductal adenocarcinoma primary tumors and metastatic lesions
Tissue: Pancreas

Markers, PMID 32988401 (3):
- CD3D (CD3 delta subunit of T-cell receptor complex)
- CD3G (CD3 gamma subunit of T-cell receptor complex)
- IL7R (interleukin 7 receptor)
